Organism: Homo sapiens
Source: LncTarD

Positively regulated targets (2):
- EGFR (epidermal growth factor receptor): Non-small cell lung cancer, ceRNA(miR-370), cell proliferation(+);cell metastasis(+);WNT/beta-catenin signaling pathway(+);apoptosis process(-); PMID 31298332
- ABCE1 (ATP binding cassette subfamily E member 1): Lung squamous cell carcinoma, cell proliferation(+);cell migration(+);cell invasion(+);cell growth(+); PMID 31841188

Regulator (lncRNA or gene): FAM201A (family with sequence similarity 201 member A)
